Gene list: Renal glycosuria
Species: Homo sapiens
Database: Enrichr library Rare Diseases GeneRIF ARCHS4 Predictions
Set type: genes associated with a disease
Resource: https://www.ncbi.nlm.nih.gov/gene/about-generif

Genes (200):
CARD10, SLC7A9, CDX2, PCYT2, RELN, UGT2B10, NR1H4, PCK1, ABCC2, EHHADH, SLC38A3, PRAP1, HKDC1, ADH6, SOAT2, FAM3B, TMEM45B, NR1I2, C5, C1orf115, USP2, IL22RA1, SELENOP, A1CF, RNF128,
DPEP1, PIPOX, MEP1A, C2, F11, MST1P2, TF, AMN, PRODH2, PAH, C4A, PCK2, CDH17, LGALS4, ENTPD5, MST1L, MMP15, CDHR2, MAN1A1, ZNF511-PRAP1, DQX1, TTC22, PLS1, MST1, ANG,
POR, CES2, BPIFB2, ABCC6, GLYCTK, GCNT3, TKFC, CCDC183, EPS8L3, ASGR2, IGFBP1, KLB, SEMA4G, MPST, APOH, UNC93A, SLC3A1, LPIN3, FGL1, APOB, MIA2, EPS8L2, NOTUM, ABCG5, ASPSCR1,
PIGZ, ALDOB, CREB3L3, CYP4F12, FGFR4, CAMSAP3, APOA2, EPHX2, SERPINA1, KHK, C3, COL27A1, MOGAT2, SMLR1, AHSG, F10, F2, SERPINF2, MTTP, SLC13A5, SERPINA7, VWCE, CHDH, DCDC2, SLC5A9,
TMEM176B, ACE, MLXIPL, TMEM82, GJB1, PCSK6, CLRN3, GLTPD2, PLEKHG6, F7, SLC67A1, NR0B2, PBLD, SLC15A1, ITIH2, SLC39A14, F5, FTCD, SLC28A1, MUC13, GBA3, SLC51B, AMBP, ACY1, FABP1,
HYAL1, CNNM2, WNK4, SLC13A2, EPB41L4B, UGT2A3, NHERF4, HLF, CFI, DUSP9, RHBG, SULT1A2, AGT, HPN, SERPINA5, ABCC6P1, MISP, PROC, MGST2, SERPIND1, TMEM37, VIL1, SERPINA11, HHLA2, HNF1A,
GCKR, CDHR5, SLC39A4, SLC23A1, TRIM15, G6PC1, RP11-903H12.5, AC005077.14, BAIAP2L2, USH1C, FUT6, HDHD3, PTPRH, AGFG2, FMO5, SLC39A5, SP5, HGD, HNF4A, MYO1A, SEC16B, AGMAT, ARHGEF16, CIDEB, APOM,
REEP6, C2orf72, CEACAM1, PHGR1, ASGR1, RP11-407N17.3, HSD11B2, ANKS4B, ENTPD8, GPR35, ISX, GOLT1A, EPCAM, ITIH3, DGAT1, AOC1, GPC3, ERBB3, ALB, DHRS11, TM4SF5, RAB17, ABCG8, UNC5CL, GUCY2C
